Set: abnormal hemoglobin
Species: Homo sapiens
Database: Harmonizome dataset HPO Gene-Disease Associations
Description: Anomaly in the level or the function of hemoglobin, the oxygen-carrying protein of erythrocytes. (Human Phenotype Ontology, HP_0011902)
Link: http://compbio.charite.de/hpoweb/showterm?id=HP:0011902
Set type: phenotype
Association: gene-phenotype associations by mapping disease genes to disease phenotypes
Measurement: association by data aggregation

Genes (14):
RPS24, RPL5, CD151, HBB, CYB5R3, HBZ, HBA2, HBA1, HBG2, ATRX, SBDS, CYB5A, HBG1, LCRB
